QSOX2
Homo sapiens, miEAA, NPInter mature

microRNAs (12):
hsa-miR-656-3p, hsa-miR-30e-3p, hsa-miR-30b-3p, hsa-miR-3148, hsa-miR-623, hsa-miR-22-3p, hsa-miR-30c-1-3p, hsa-miR-802, hsa-miR-142-3p, hsa-miR-30d-3p, hsa-miR-1911-3p, hsa-miR-30a-3p
